# compound 1 [PMID: 21882820]

Organism: Homo sapiens
Source: Probes & Drugs

Targets (5):
- FTL (ferritin light chain): biochemical pActivity 4.5
- MAPT (microtubule associated protein tau): biochemical pActivity 4.4
- PTPRC (protein tyrosine phosphatase receptor type C): biochemical pActivity 4.1
- PTPRG (protein tyrosine phosphatase receptor type G): inhibitor; biochemical pActivity 5.6
- RORC (RAR related orphan receptor C): biochemical pActivity 4.8
